# JUN phosphorylation (GO:0007258)

Organism: Homo sapiens
Source: miEAA, GO Annotations indirect mature

microRNAs (58):
hsa-miR-557, hsa-miR-1277-5p, hsa-miR-4524b-5p, hsa-miR-507, hsa-miR-199a-3p, hsa-miR-126-5p, hsa-miR-548s, hsa-miR-3190-5p, hsa-miR-892b, hsa-miR-203a-3p, hsa-miR-193a-3p, hsa-miR-548f-5p, hsa-miR-373-5p, hsa-miR-4280, hsa-miR-4795-3p, hsa-miR-496, hsa-miR-214-3p, hsa-miR-30a-5p, hsa-miR-4524a-5p, hsa-miR-7703, hsa-miR-3680-3p, hsa-miR-140-3p, hsa-miR-590-3p, hsa-miR-497-3p, hsa-miR-33a-5p,
hsa-miR-193b-3p, hsa-miR-3613-3p, hsa-miR-92a-3p, hsa-miR-4282, hsa-miR-125a-5p, hsa-miR-421, hsa-miR-1468-3p, hsa-miR-3163, hsa-miR-30c-5p, hsa-miR-10a-5p, hsa-miR-548x-5p, hsa-miR-3926, hsa-miR-30b-5p, hsa-miR-30d-5p, hsa-miR-4480, hsa-miR-548aj-5p, hsa-miR-4775, hsa-miR-8060, hsa-miR-888-5p, hsa-miR-371b-5p, hsa-miR-4325, hsa-miR-877-5p, hsa-miR-616-5p, hsa-miR-548aw, hsa-miR-30e-5p,
hsa-miR-664a-3p, hsa-miR-433-3p, hsa-miR-7154-5p, hsa-miR-33b-5p, hsa-miR-374b-3p, hsa-miR-548g-5p, hsa-miR-450b-5p, hsa-miR-3662
